L-threonine 3-dehydrogenase activity
Escherichia coli K-12, Gene Ontology annotations

Catalysis of the reaction: L-threonine + NAD+ = (2S)-2-amino-3-oxobutanoate + NADH + H+.

Identifier: GO:0008743
Parent terms: is a oxidoreductase activity, acting on the CH-OH group of donors, NAD or NADP as acceptor
Aspect: molecular function
Evidence codes: IBA biological aspect of ancestor; IDA direct assay; IEA electronic annotation

Genes annotated directly (4):
- lgoD (L-galactonate oxidoreductase): enables, IBA
- tdh (threonine dehydrogenase): enables, IDA PMID:22411989; IDA PMID:6780553; IEA; IBA
- yggP (putative zinc-binding dehydrogenase YggP): enables, IBA
- yiaY (L-threonine dehydrogenase): enables, IDA PMID:24651643; IEA
